GO term: cytosol (part 2 of 2)
Species: Rattus norvegicus
Database: Gene Ontology annotations
Description: The part of the cytoplasm that does not contain organelles but which does contain other particulate matter, such as protein complexes.
Identifier: GO:0005829
Parent terms: is a cellular anatomical structure; part of cytoplasm
Child terms with annotated genes: phosphopyruvate hydratase complex (4); chaperonin-containing T-complex (10); hemoglobin complex (14); 6-phosphofructokinase complex (3); ribonucleoside-diphosphate reductase complex (3); guanylate cyclase complex, soluble (3); IkappaB kinase complex (6); cytosolic ribosome (328); cytosolic proteasome complex (7); TSC1-TSC2 complex (3); apoptosome (4); 6-phosphofructo-2-kinase/fructose-2,6-biphosphatase complex (4); canonical inflammasome complex (29); ER membrane insertion complex (11); Las1 complex (1); ripoptosome (5); presynaptic cytosol (52); postsynaptic cytosol (52); mCRD-mediated mRNA stability complex (5); non-canonical inflammasome complex (1); sulfurtransferase complex (7); GLI-SUFU complex (3)
Aspect: cellular component
Evidence codes: IBA biological aspect of ancestor; IDA direct assay; IEA electronic annotation; IMP mutant phenotype; ISO sequence orthology; ISS sequence or structural similarity; NAS non-traceable author statement; TAS traceable author statement

Genes annotated directly: located in, IEA; ISO, continued:
Bap1, Xpot, Ptk6, Slc46a1, Map3k20, Dgkq, Pald1, Armc1, Ikzf3, Lpp, Gbp4, Cdca7l, Spart, Elac1, Rap1gap, Tnip2, Rptor, Exosc1, Tbc1d2b, Fndc3a, Xpo1, Hsp90b1, Pcbp4, Plekha7, Ecd,
Sh2d4a, Arl6ip1, Lcp1, Snx9, Rbm18, Abca12, Nudcd1, Dgke, Chd9, Vash1, Rpl34, Katnb1, Eif3d, Slc2a10, Pacsin3, Stard7, Dnajc21, Gsdmd, Exosc2, Ftsj1, Map3k14, Glo1, Riox2, Gna12, Pdcd6ip,
Pctp, Ddit4, Tiam2, Ibtk, Cct8, Ins1, Dhx58, Gemin5, Ppil4, C1qbp, Tango2, Sult4a1, Fmr1, Camsap1, Ola1, Spmip9, Hpgd, Aspscr1, Pdcd6, Chpf, Ankrd34b, Rassf3, Exosc8, Mypn, LOC134480579,
Smg7, Trim45, Lcp2, Ube3a, Ubxn6, Usp4, Rac2, Zc3h4, Rpl18, Snca, Fkbp3, Wwc2, Ankib1, Cideb, Unkl, Cflar, Ripor2, Exosc6, Arhgap6, Gemin6, LOC134484054, Cep55, Cbl, Rap2b, S100b,
Cdc42bpg, Exosc3, Snx5, Vcpip1, Josd1, Dnph1, Spint1, Srp68, Ranbp9, Ppfia1, LOC134480273, Exosc10, Dis3l, Sh3kbp1, Foxo3, Myb, Fscn1, Pik3c2b, Aagab, Pa2g4, Snrpd3, Trim47, Fem1b, Cc2d1b, Cutc,
Bcdin3d, Slc2a4, Eif4e2, Lsm4, Yes1, Rusc1, Commd4, Runx3, Sergef, Ppp4r3a, Rpl36l7, Mex3a, Cops7a, Dtx2, Gstt2, Fhod1, Mxd3, Uroc1, Eef1akmt2, Trim65, Aimp1, Cox4i1, Hlcs, Washc5, Fbxw11,
Calr, Hip1r, Pja2, Kif18b, Scyl3, Pycard, Slc2a1, Akr1b15, Ino80, Naa80, Pou1f1, Abl1, Zc3hav1l, Stox1, Psmc5, Tnpo3, Txnrd3, Wwc1, Myo7a, Aimp2, Cnbd2, Kmt2e, Mipol1, Fermt2, Arhgap18,
Lrrk2, Fam47e, Mapt, Ube2z, Paip1, Il16, Psme4, Nhlrc2, Elmo2, Rps23, Ctnnal1, Miga2, LOC134486654, Katnal1, Spink5, Arfgap3, Cnep1r1, Hsh2d, Lect2, Ush1g, Thoc7, Rerg, Fam120a, Nfkb2, Naa20,
LOC134484062, Rpl21l6, Copb1, Bptf, Stxbp3, Skic3, Adap1, Hnrnpd, Anxa9, Ndn, Smc4, C19h1orf198, Fermt1, Tmc3, Irf3, Lrch3, Hcls1, Xrn1, Rbpms, Gsdma, Ccdc6, Rps6kb2, Plin4, Pard6b, Carnmt1,
Ciao2b, Ankrd11, Cert1, Snx33, Zfyve28, Rnf7, Polb, Chuk, Rimoc1, Dennd4c, Hps5, Wdr1, Gipc2, Polr2a, Pfkl, Klhl14, Hycc1, Exosc9, Fer, Sting1, Larp4, Birc7, Tasl, Sapcd2, Ggct,
Foxo4, Mesd, Rpl21l3, Arfgef2, Fmnl1, Smg6, Lnx1, Parp14, Cplx3, Gstm5, Stub1, Gpx2, Traf4, Relb, Maged2, Ivns1abp, Osgep, Rpl21l1, Cabp4, Ccdc88b, Rnasel, Rap2c, Tnik, C10h17orf75, Atxn7,
Sema5b, Ccna2, Afg2a, Ush1c, Ticam1, Vrk1, Kif14, Naa40, Stmn1, Naa10, Fxr2, Vwa3b, Dglucy, Twsg1, Nck1, Kazn, Papolg, LOC134480185, Vsnl1, Eea1, Glmp, Rara, Cep57, Zkscan7, Gpn1,
Htra2, Hspb8, Dnaja3, Hivep1, Dock4, Sprr4, Wwtr1, Mettl13, Irak4, Spata18

Genes annotated directly: is active in, IBA | located in, IEA (26):
- AABR07028748.1
- AABR07071101.1
- AC110981.1
- Arg1 (arginase 1)
- Atic (5-aminoimidazole-4-carboxamide ribonucleotide formyltransferase/IMP cyclohydrolase)
- Atox1 (antioxidant 1 copper chaperone)
- ENSRNOG00000064148
- ENSRNOG00000066746
- Etf1 (eukaryotic translation termination factor 1)
- Gapdhl10 (glyceraldehyde-3-phosphate dehydrogenase like 10)
- Gapdhl2 (glyceraldehyde-3-phosphate dehydrogenase like 2)
- Gapdhl3 (glyceraldehyde-3-phosphate dehydrogenase like 3)
- Glrx3 (glutaredoxin 3)
- LOC108352348
- LOC120096209 (glyceraldehyde-3-phosphate dehydrogenase-like)
- LOC120101714 (glyceraldehyde-3-phosphate dehydrogenase-like)
- LOC134480667 (glyceraldehyde-3-phosphate dehydrogenase-like)
- LOC134480898 (glyceraldehyde-3-phosphate dehydrogenase-like)
- LOC134481589 (glyceraldehyde-3-phosphate dehydrogenase-like)
- LOC134483923 (glyceraldehyde-3-phosphate dehydrogenase-like)
- Mllt11 (MLLT11, transcription factor 7 cofactor)
- Pdcd5 (programmed cell death 5)
- Pla2g4d (phospholipase A2 group IVD)
- Pygl (glycogen phosphorylase L)
- Uap1l2 (UDP-N-acetylglucosamine pyrophosphorylase 1 like 2)
- Ubxn2b (UBX domain protein 2B)

Genes annotated directly: is active in, IBA (254):
AABR07006688.2, AABR07029741.3, Aco2, Acy3, Adh4, Adh5, Adh6, Adh6a, Afap1, Afap1l1, Afg2b, Ahsa2, Ak1, Akr1c12, Akr1c12l1, Akr1c13, Akr1c19, Akr1c2, Akr1c8, Akr1e2, Aldh1a7, Aldoa, Aldoart2, Aldoc, Alox12e,
Ap2m1, Arhgap35, Asl, Atxn10, Bhmt2, Bola2, Bola2l2, Btbd2, Btf3l6, Casp12, Cdk15, Cep295, Crabp1, Csnk2a1, Csnk2a2, Csta3, Cstdc4, Dedd2, Dennd1c, Dpysl4, Dpysl5, Dusp9, Dxo, Eef1akmt3, Eef1d,
Efl1, Eftud2, Eif2ak4, Eif6, ENSRNOG00000063241, ENSRNOG00000063861, ENSRNOG00000064147, ENSRNOG00000065084, ENSRNOG00000067430, ENSRNOG00000068575, Eri3, Fabp12, Fabp2, Fabp3, Fabp4, Fabp6, Fabp9, Fbp1, Fkbp8, Gale, Galk2, Gapdhs, Ggact, Ghr, Gltpd2,
Gm17949, Golph3l, Gpd1l, Gpd1l2, Gpd1l3, Gprasp2, Grhpr, Gss, Gsta3, Gsta6, Gstp3, Hk3, Hkdc1, Hsbp1, Hsbp1l1, Hspa13, Hspbap1, Ifit1, Igbp1, Ipo8, Irs3, Itprid1, Jak3, Kdm8, Lcmt1,
Lgals9, LOC100365839, LOC102556096, LOC120093063, LOC120094392, LOC120100841, LOC148001820, Lrba, Map3k1, Mat2a, Mat2al1, Mefv, Metap1, Mettl21a, Mov10l1, Mtr, Nbeal1, Nbeal2, Ngly1, Nos1, Nos3, Oas1b, Oas1d, Oas1h, Oas1i,
Oas2, Oasl2, Osbpl10, Osbpl1a, Osbpl8, Osbpl9, Pabpc1l, Pabpc1l2a, Pabpc1l2b, Pabpc2, Pabpc6, Paics, Pank4, Pfkfb2, Pfkfb3, Pfkfb4, Pgk2, Pgm5, Plekha8, Pmp2, Pnmt, Ppef1, Ppef2, Ppidl1, Ppm1n,
Ppp2cal1, Ppp2cb, Ppp2r1b, Ppp2r2a, Ppp2r2b, Ppp2r2c, Ppp2r5b, Prdx1, Prdx1l1, Prkar1b, Psmb10, Psmb2, Psmb3, Psmb3l2, Psmb4, Psmb5, Psmb6l1, Psmb8, Psmd13, Ptpn5, Pygb, Pygm, Rabif, Rad23a, Raph1,
Rbks, Rbms2, Rbms3, Rbp7, Rdh8, Rhod, Rhof, Ric8a, Rin1, Rin3, Rinl, Rnd3, Rnf10, Rps18l2, Rps18l3, Rps18l5, Scp2d1, Selenov, Selenow, Setd3, Setd6, Sh3gl2, Srp54a, Ssb, Ssbl1,
Stfa2l1, Stfa2l2, Stfa3, Ston1, Strip2, Tacc3, Tiprl, Tktl2, Tmsb4xl2, Tp53rka, Tp53rkb, Tpt1l1, Tpte2, Trappc3l, Tsc22d1, Ttc9, Txndc2, Txndc8, Txnrd2, Tymp, Tyms, Ube2f, Ubqln3, Ubqlnl, Ulk2,
Ulk3, Usp1, Usp12, Usp12l1, Usp13, Usp17l8, Usp17la, Usp17la2, Usp17lh, Usp26, Usp28, Usp29, Usp30, Usp34, Usp35, Usp36, Usp38, Usp40, Usp42, Usp46, Usp5, Usp50, Vps9d1, Wdr4, Xylb,
Zc3h15l1, Zfp36l2, Zfp36l3, Zfp622l1

Genes annotated directly: is active in, IBA; ISO | located in, ISS; IEA; ISO (4):
Acly, Gltp, Naprt, Pgk1

Genes annotated directly: is active in, IBA | located in, IEA; ISO (157):
Dusp10 Dnaja1 Ppp5c Hspa2 Ipo7 Get4 Ppp2r5a Rbm38 Aldh9a1 Clns1a Acot11 Tprkb Cdk19 Rap1gds1 Prkar2b Rbp1 Igf2bp2 Cytip Mif4gd Tigar Prrc2b Fabp7 Larp1 Sync Mien1
Gdi2 Armc6 Ppp6r2 Sh3rf1 Nqo1 Trim68 Errfi1 Hsph1 Tbc1d8b Pum1 Inpp5b Arhgap5 Eif3a Plekha5 Casp9 Ltv1 Arhgap10 Sack1g Trim39 Igf2bp1 Plin5 Dnajb4 Rad23b Akr1b10 Pex6
Prkd2 Vars1 Sh3bgrl Lsg1 Arhgef10l Cables1 Adsl Pex1 Cars1 Por Dusp6 Ipo9 Casp14 Nmt1 Ctif Ahsa1 Dusp7 Chml Haus1 Trim6 Gprasp3 Nod1 Igf2bp3 Ston2 Prkd3
Osbp Atg13 Uaca Map3k2 Cndp1 Ilrun Sec14l1 Rrm2b Apbb1ip Ndor1 Calb2 Dnpep Gstp1 Ubqln2 Snd1 Telo2 Hid1 Mbip Tacc2 Sav1 Ide Castor2 Map1b Mars1 Pank2
Acot7 Calb1 G3bp1 Qars1 Pacrg Ahcyl1 Eef2 Tktl1 Sack1d Psma4 Lta4h Arel1 Itprid2 Ppp2r5d Stard10 Pnpt1 Dedd Prdx6 Pank3 Cad Pnp Pir Pgghg Gcn1 Strip1
Nbea Gmps Trim11 Prmt5 Riok1 Larp4b Cdk14 Inppl1 Arhgdig Ubqln4 Map1s Pla2g4b Nlrc3 Cstb Bex3 Dnajb5 Gdi1 Rabgef1 Rabl6 Pum2 Pik3ap1 Dpysl2 Hsp90aa1 Uba5 Pla2g4f
Aars1 Ltn1 C10h16orf89 Ctnnbip1 Aim2 Usp25 Dnajb1

Genes annotated directly: is active in, IBA | located in, ISS; ISO (10):
Ctu2, Cyld, Eif4ebp1, Hsd17b14, Lhpp, Pdcd4, Pde2a, Prrc2a, Rps3a, Spg21

Genes annotated directly: is active in, IBA | located in, ISO (122):
- Adh7 (alcohol dehydrogenase 7 (class IV), mu or sigma polypeptide)
- Ak5 (adenylate kinase 5)
- Akap7 (A-kinase anchoring protein 7)
- Akr1d1 (aldo-keto reductase family 1, member D1)
- Arhgdia (Rho GDP dissociation inhibitor alpha)
- Arhgef9 (Cdc42 guanine nucleotide exchange factor 9)
- Arrb1 (arrestin, beta 1)
- Atg3 (autophagy related 3)
- Bag1 (BAG cochaperone 1)
- Bag5 (BAG cochaperone 5)
- Bcl2l15 (Bcl2-like 15)
- Bicd1 (BICD cargo adaptor 1)
- Btf3 (basic transcription factor 3)
- Btf3l9 (basic transcription factor 3 like 9)
- Cftr (CF transmembrane conductance regulator)
- Chmp2a (charged multivesicular body protein 2A)
- Crabp2 (cellular retinoic acid binding protein 2)
- Crmp1 (collapsin response mediator protein 1)
- Dars1 (aspartyl-tRNA synthetase 1)
- Dnaja2 (DnaJ heat shock protein family (Hsp40) member A2)
- Eif2d (eukaryotic translation initiation factor 2D)
- Elp1 (elongator acetyltransferase complex subunit 1)
- Elp5 (elongator acetyltransferase complex subunit 5)
- Esd (esterase D)
- Fabp5 (fatty acid binding protein 5)
- Fbp2 (fructose-bisphosphatase 2)
- Fbxl21 (F-box and leucine-rich repeat protein 21)
- Fmnl3 (formin-like 3)
- Gba3 (glucosylceramidase beta 3)
- Gck (glucokinase)
- Gprasp1 (G protein-coupled receptor associated sorting protein 1)
- Hdac10 (histone deacetylase 10)
- Hsp90ab1 (heat shock protein 90 alpha family class B member 1)
- Hspa1a (heat shock protein family A (Hsp70) member 1A)
- Hspa1b (heat shock protein family A (Hsp70) member 1B)
- Hspa1l (heat shock protein family A (Hsp70) member 1 like)
- Hspa4 (heat shock protein family A (Hsp70) member 4)
- Inpp5d (inositol polyphosphate-5-phosphatase D)
- Ireb2 (iron responsive element binding protein 2)
- Itpa (inosine triphosphatase)
- Lgals5 (galectin 5)
- Lpin2 (lipin 2)
- Madd (MAP-kinase activating death domain)
- Map1a (microtubule-associated protein 1A)
- Mcts1 (MCTS1, re-initiation and release factor)
- Mvb12a (multivesicular body subunit 12A)
- Nqo2 (N-ribosyldihydronicotinamide:quinone dehydrogenase 2)
- Nubp2 (NUBP iron-sulfur cluster assembly factor 2)
- Oas1a (2'-5' oligoadenylate synthetase 1A)
- Oas3 (2'-5'-oligoadenylate synthetase 3)
- Oasl (2'-5'-oligoadenylate synthetase-like)
- Omp (olfactory marker protein)
- Oxsr1 (oxidative stress responsive kinase 1)
- Pabpc1 (poly(A) binding protein, cytoplasmic 1)
- Pabpc4 (poly(A) binding protein, cytoplasmic 4)
- Pabpc5 (poly A binding protein, cytoplasmic 5)
- Pcbd1 (pterin-4 alpha-carbinolamine dehydratase 1)
- Pdap1 (PDGFA associated protein 1)
- Pex5l (peroxisomal biogenesis factor 5-like)
- Pgls (6-phosphogluconolactonase)
- Pgm1 (phosphoglucomutase 1)
- Pla2g4a (phospholipase A2 group 4A)
- Ppid (peptidylprolyl isomerase D)
- Ppp2r1a (protein phosphatase 2 scaffold subunit A alpha)
- Ppp2r5e (protein phosphatase 2 regulatory subunit B', epsilon)
- Ppp4r4 (protein phosphatase 4, regulatory subunit 4)
- Prdx2 (peroxiredoxin 2)
- Prdx3 (peroxiredoxin 3)
- Prdx4 (peroxiredoxin 4)
- Prep (prolyl endopeptidase)
- Psmb6 (proteasome 20S subunit beta 6)
- Psmb7 (proteasome 20S subunit beta 7)
- Psmb9 (proteasome 20S subunit beta 9)
- Psmd9 (proteasome 26S subunit, non-ATPase 9)
- Pten (phosphatase and tensin homolog)
- Ptprr (protein tyrosine phosphatase, receptor type, R)
- Rack1 (receptor for activated C kinase 1)
- Rasef (RAS and EF hand domain containing)
- Rbm24 (RNA binding motif protein 24)
- Rbms1 (RNA binding motif, single stranded interacting protein 1)
- Ric8b (RIC8 guanine nucleotide exchange factor B)
- Rnf115 (ring finger protein 115)
- Rpap2 (RNA polymerase II associated protein 2)
- Rps18 (ribosomal protein S18)
- Rps18l1 (ribosomal protein S18-like 1)
- Rrm2 (ribonucleotide reductase regulatory subunit M2)
- Scgn (secretagogin, EF-hand calcium binding protein)
- Sec14l2 (SEC14-like lipid binding 2)
- Sh3gl1 (SH3 domain containing GRB2 like 1, endophilin A2)
- Skap1 (src kinase associated phosphoprotein 1)
- Snx15 (sorting nexin 15)
- Spag1 (sperm associated antigen 1)
- Spats2 (spermatogenesis associated, serine-rich 2)
- Spats2l (spermatogenesis associated, serine-rich 2-like)
- Spsb4 (splA/ryanodine receptor domain and SOCS box containing 4)
- Stard4 (StAR-related lipid transfer domain containing 4)
- Tdrp (testis development related protein)
- Tiam1 (TIAM Rac1 associated GEF 1)
- Tmsb4x (thymosin beta 4, X-linked)
- Tomm34 (translocase of outer mitochondrial membrane 34)
- Tpp2 (tripeptidyl peptidase 2)
- Tpt1 (tumor protein, translationally-controlled 1)
- Tpt1l2 (tumor protein, translationally-controlled 1 like 2)
- Tpt1l3 (tumor protein, translationally-controlled 1 like 3)
- Trappc3 (trafficking protein particle complex subunit 3)
- Trmt10a (tRNA methyltransferase 10A)
- Txn1 (thioredoxin 1)
- Txnl1 (thioredoxin-like 1)
- Ube2m (ubiquitin-conjugating enzyme E2M)
- Ubqln1 (ubiquilin 1)
- Ubxn2a (UBX domain protein 2A)
- Ulk1 (unc-51 like autophagy activating kinase 1)
- Usp10 (ubiquitin specific peptidase 10)
- Usp19 (ubiquitin specific peptidase 19)
- Usp24 (ubiquitin specific peptidase 24)
- Usp48 (ubiquitin specific peptidase 48)
- Usp7 (ubiquitin specific peptidase 7)
- Yod1 (YOD1 deubiquitinase)
- Zc3h15 (zinc finger CCCH-type containing 15)
- Zfp36 (zinc finger protein 36)
- Zfp622 (zinc finger protein 622)
- Zwint (ZW10 interacting kinetochore protein)

Genes annotated directly: located in, ISS; ISO (52):
- Aif1 (allograft inflammatory factor 1)
- Aifm1 (apoptosis inducing factor, mitochondria associated 1)
- Als2 (alsin Rho guanine nucleotide exchange factor ALS2)
- Angel1 (angel homolog 1)
- Atp6v1e1 (ATPase H+ transporting V1 subunit E1)
- Atxn3 (ataxin 3)
- Baiap2l1 (BAR/IMD domain containing adaptor protein 2 like 1)
- Birc5 (baculoviral IAP repeat-containing 5)
- Capn1 (calpain 1)
- Capn3 (calpain 3)
- Carhsp1 (calcium regulated heat stable protein 1)
- Carm1 (coactivator-associated arginine methyltransferase 1)
- Ccl3 (C-C motif chemokine ligand 3)
- Cited1 (Cbp/p300 interacting transactivator with ED-rich tail 1)
- Cnbp (CCHC-type zinc finger, nucleic acid binding protein)
- Daxx (death-domain associated protein)
- Dnajc3 (DnaJ heat shock protein family (Hsp40) member C3)
- Duox2 (dual oxidase 2)
- Eif4e (eukaryotic translation initiation factor 4E)
- Eml1 (EMAP like 1)
- Faf1 (Fas associated factor 1)
- Gba2 (glucosylceramidase beta 2)
- Grb7 (growth factor receptor bound protein 7)
- Gsn (gelsolin)
- Hdgfl3 (HDGF like 3)
- Hif1a (hypoxia inducible factor 1 subunit alpha)
- Hspa5 (heat shock protein family A (Hsp70) member 5)
- Hyal2 (hyaluronidase 2)
- Il1a (interleukin 1 alpha)
- Kcnab1 (potassium voltage-gated channel subfamily A regulatory beta subunit 1)
- Kcnip3 (potassium voltage-gated channel interacting protein 3)
- Map3k12 (mitogen activated protein kinase kinase kinase 12)
- Marchf7 (membrane associated ring-CH-type finger 7)
- Mcl1 (MCL1 apoptosis regulator, BCL2 family member)
- Myh9 (myosin, heavy chain 9)
- Nbr1 (NBR1, autophagy cargo receptor)
- Pdcd10 (programmed cell death 10)
- Pdpn (podoplanin)
- Phactr1 (phosphatase and actin regulator 1)
- Plscr1 (phospholipid scramblase 1)
- Psrc1 (proline and serine rich coiled-coil 1)
- Ptk2 (protein tyrosine kinase 2)
- Pycr3 (pyrroline-5-carboxylate reductase 3)
- Rab7a (RAB7A, member RAS oncogene family)
- Rasgrp4 (RAS guanyl releasing protein 4)
- Sirt2 (sirtuin 2)
- Skp1 (S-phase kinase-associated protein 1)
- Smn1 (survival of motor neuron 1, telomeric)
- Snx17 (sorting nexin 17)
- Stxbp2 (syntaxin binding protein 2)
- Tgm1 (transglutaminase 1)
- Them4 (thioesterase superfamily member 4)

Genes annotated directly: located in, ISS; IEA; ISO (89):
Abhd5, Agbl5, Akap13, Aldh7a1, Alox15b, Arfgef1, Ascc3, Atp6v1b1, Atp6v1b2, Bag6, Baiap2, Bloc1s1, C8h11orf65, C9orf72, Capn2, Cavin2, Cbr3, Ces1d, Clock, Cmbl, Ctsg, Ctsh, Ctu1, Cyth1, Cyth3,
Ddx1, Ddx21, Dgkg, Dgkz, Dhx36, Ehd2, Elavl1, Fahd1, Fank1, Fbxo7, Fgf1, Fkbp6, Frmd8, Gemin2, Gpx4, Hdac3, Ica1, Impdh2, Kars1, Kctd5, Lgals8, Mettl18, Mgll, Mical1, Niban2,
Nlrc4, Nr4a1, Pdcd2, Pi4k2b, Plaat3, Plce1, Pola1, Prkci, Prmt7, Psmf1, Rars1, Repin1, Rgs1, Rgs10, Rgs6, Ripk3, Rnf146, S100a6, Smyd2, Snrpb, Srgap2, Strap, Sult2b1, Synpo, Syt6,
Tbc1d16, Tmem88, Tp53inp1, Tp53inp2, Trub1, Tsc1, Tsc2, Ttc5, Ubap1, Ubl4a, Wdr77, Wdr81, Wdr91, Wipi2

Genes annotated directly: is active in, IBA; ISO | located in, ISS; ISO (4):
- Thrsp (thyroid hormone responsive)
- Dixdc1 (DIX domain containing 1)
- Mid1ip1 (MID1 interacting protein 1)
- Sars1 (seryl-tRNA synthetase 1)

Genes annotated directly: is active in, ISO | located in, ISO (36):
Akr1c1, Aprt, Bcat1, Casp1, Comt, Dguok, Drc9, Eif2ak1, Eno3, Ep300, Fpgs, Fth1, Gch1, Ggps1, Hmgcs1, Ikbkg, Kpna1, Ldha, Map2k6, Mmachc, Mmadhc, Nmnat2, Nnmt, Papss2, Pfkm,
Pkm, Pnpla2, Prxl2b, Rapgef4, Serpinb3, Sfn, Sirt1, Spr, Ubr4, Xpnpep1, Ywhaz

Genes annotated directly: is active in, IBA | located in, ISS; IEA; ISO (33):
Klhl3, Ntaq1, Aasdhppt, Ass1, Chm, Dnajc2, Nfs1, Prkd1, Aldh1a1, Castor1, Sod1, Spsb2, Nubp1, Cryz, Gimap4, Ppm1b, Sirt5, Hmgcll1, Dctpp1, Hspa14, Bcl10, Echdc1, Klhl22, Hikeshi, Ppip5k1,
Pdxp, Ppm1a, Gpx1, Crppa, Flcn, Ap5m1, Sh3bp1, Gimap6

Genes annotated directly: is active in, IEA; ISO (27):
Lyn, Drc1, Qng1, Sst, Pnpo, Traf1, Tbk1, Gys1, Nudt9, Dph1, Pus10, Lpin1, Gmds, Lrrc23, Dph5, Rabggta, Itsn1, Mthfr, Phgdh, Upb1, Hccs, Dcaf12, Mapk11, Dhps, Fchsd1,
Eefsec, Ptp4a2

Genes annotated directly: located in, TAS (43):
Acaa1a, Actg1, Actg1l1, Actn1, Actn4, Adcyap1, Afdn, Apba1, Apba2, Arc, Begain, Camk1, Camk2a, Camk2g, Cbs, Cib2, Csad, Cxxc4, Dlg4, Gucy1b1, Irak2, Maged1, Nefl, Nrgn, Pik3ca,
Ppp1r1b, Ppp3r2, Prdm4, Prkab1, Rala, Ralb, Rap1a, Rnase1, Rpl30, Rpl30l2, Shank1, Shc3, Shtn1, Sipa1l1, Sos1, Sptan1, Stat5b, Tfam

Genes annotated directly: is active in, ISO (41):
Thtpa, Trnt1, Ddx41, Gpt, Kyat3, Tuba1a, Ddx3x, Dph2, Hmox1, Tpmt, Qki, Usp6nl, Tpi1, Qprt, Mapkap1, Dcxr, Pts, Rabggtb, Ppp1r3c, Nampt, C2cd4c, Dhfr, Dnaaf11, Dnlz, Pklr,
Prps1, Nt5c3a, Gbe1, Ctsd, Casp4, Prkaa2, Brat1, Rfk, Khk, Itsn2, Rnf167, Mcrip2, Aldh1b1, Prps2, Asap1, Idi1

Genes annotated directly: is active in, IBA; IEA; ISO | located in, IEA; ISO (5):
- Alox12 (arachidonate 12-lipoxygenase, 12S type)
- Cda (cytidine deaminase)
- Hsd17b1 (hydroxysteroid (17-beta) dehydrogenase 1)
- Pank1 (pantothenate kinase 1)
- Pmm2 (phosphomannomutase 2)

Genes annotated directly: is active in, IBA; ISO | located in, IEA; ISO (18):
Usp9x Cgas Hk1 Usp8 Got1 Idh1 G6pd Mvd Nt5c1b Urod Pex5 Cptp Mdh1 Uap1 Aldob Inmt Rnf213 Aco1

Genes annotated directly: is active in, IEA; ISO | located in, ISO (4):
- Dpp9 (dipeptidyl peptidase 9)
- Map3k7 (mitogen activated protein kinase kinase kinase 7)
- Mdm2 (MDM2 proto-oncogene)
- Msto1 (misato mitochondrial distribution and morphology regulator 1)

Genes annotated directly: is active in, ISO | located in, IEA; ISO (19):
- Acss2 (acyl-CoA synthetase short-chain family member 2)
- Casp7 (caspase 7)
- Eprs1 (glutamyl-prolyl-tRNA synthetase 1)
- Fbxw8 (F-box and WD repeat domain containing 8)
- Gfus (GDP-L-fucose synthase)
- Haao (3-hydroxyanthranilate 3,4-dioxygenase)
- Kynu (kynureninase)
- Mtor (mechanistic target of rapamycin kinase)
- Nans (N-acetylneuraminate synthase)
- Nlrp1a (NLR family, pyrin domain containing 1A)
- Nod2 (nucleotide-binding oligomerization domain containing 2)
- Npepps (aminopeptidase puromycin sensitive)
- Nt5c (5', 3'-nucleotidase, cytosolic)
- Odc1 (ornithine decarboxylase 1)
- Papss1 (3'-phosphoadenosine 5'-phosphosulfate synthase 1)
- Pex7 (peroxisomal biogenesis factor 7)
- Ptges2 (prostaglandin E synthase 2)
- Sepsecs (Sep (O-phosphoserine) tRNA:Sec (selenocysteine) tRNA synthase)
- Ubr1 (ubiquitin protein ligase E3 component n-recognin 1)

Genes annotated directly: is active in, IBA; IEA; ISO (9):
Mpi Rpe Uros Upp1 Pgam2 Nadk Pgd Gpi Upp2

Genes annotated directly: located in, TAS; ISO (32):
Wasl, Cask, Ppp3cb, Ralgds, Ppp1r12a, Akt2, Ezr, Grb2, Limk2, Prkcz, Arhgef7, Actb, Prkcd, Dnm2, Yap1, Cdk5, Agap2, Eef1a1, Ppp1cb, Bcl2l11, Lrrc7, Camk2b, Stat5a, Mapk8, Map3k8,
Csnk1a1, Cdc42, Pik3r1, Shc1, Rps6ka1, Akt3, Sptbn2

Genes annotated directly: is active in, IEA (4):
- Bloc1s6 (biogenesis of lysosomal organelles complex 1 subunit 6)
- Dis3l2 (DIS3-like 3'-5' exoribonuclease 2)
- Prps1l1 (phosphoribosyl pyrophosphate synthetase 1-like 1)
- Prps1l3 (phosphoribosyl pyrophosphate synthetase 1-like 3)

Genes annotated directly: is active in, ISO | located in, IEA (16):
- Ccs (copper chaperone for superoxide dismutase)
- Coasy (Coenzyme A synthase)
- Hmbs (hydroxymethylbilane synthase)
- Ido1 (indoleamine 2,3-dioxygenase 1)
- Mgrn1 (mahogunin ring finger 1)
- Nadsyn1 (NAD synthetase 1)
- Nlrp3 (NLR family, pyrin domain containing 3)
- Nmrk1 (nicotinamide riboside kinase 1)
- Nmrk2 (nicotinamide riboside kinase 2)
- Nudt14 (nudix hydrolase 14)
- Rimklb (ribosomal modification protein rimK-like family member B)
- Scly (selenocysteine lyase)
- Sephs2 (selenophosphate synthetase 2)
- Sms (spermine synthase)
- Smsl1 (spermine synthase like 1)
- Znfx1 (zinc finger, NFX1-type containing 1)

Genes annotated directly: is active in, IEA; ISO | located in, IEA; ISO (10):
- Ldhb (lactate dehydrogenase B)
- Psph (phosphoserine phosphatase)
- Pcbp1 (poly(rC) binding protein 1)
- Sqstm1 (sequestosome 1)
- Taldo1 (transaldolase 1)
- Klhdc1 (kelch domain containing 1)
- Agl (amylo-alpha-1,6-glucosidase and 4-alpha-glucanotransferase)
- Dele1 (DAP3 binding cell death enhancer 1)
- Epm2a (EPM2A glucan phosphatase, laforin)
- Psat1 (phosphoserine aminotransferase 1)

Genes annotated directly: is active in, IBA; ISO (14):
Ada, Akr1b7, Amd1, Cdk5rap1, Gda, Gpd1, Mat1a, Prkar1a, Ptges3, Rbp2, Sord, Srm, Tkt, Ube3d

Genes annotated directly: is active in, IEA; ISO | located in, IEA (7):
- Aplf (aprataxin and PNKP like factor)
- Fuom (fucose mutarotase)
- Fn3k (fructosamine 3 kinase)
- Rpia (ribose 5-phosphate isomerase A)
- Rimkla (ribosomal modification protein rimK-like family member A)
- Vat1 (vesicle amine transport 1)
- Afmid (arylformamidase)

Genes annotated directly: located in, TAS; IEA (12):
- Pik3r2 (phosphoinositide-3-kinase regulatory subunit 2)
- Tnrc6c (trinucleotide repeat containing adaptor 6C)
- Syk (spleen associated tyrosine kinase)
- Tnrc6a (trinucleotide repeat containing adaptor 6A)
- Ppp3r1 (protein phosphatase 3, regulatory subunit B, alpha)
- Map2k5 (mitogen activated protein kinase kinase 5)
- Pik3cb (phosphatidylinositol-4,5-bisphosphate 3-kinase, catalytic subunit beta)
- Prkag1 (protein kinase AMP-activated non-catalytic subunit gamma 1)
- Homer1 (homer scaffold protein 1)
- Npas4 (neuronal PAS domain protein 4)
- Notch2 (notch receptor 2)
- Kidins220 (kinase D-interacting substrate 220)

Genes annotated directly: is active in, IBA; ISO | located in, ISO (17):
Akr1b1, Asns, Aspa, Fabp1, Fdps, Hars1, Hprt1, Lypla1, Lypla2, Mthfd1, Mthfd1-ps1, Mtrr, Mvk, Pgam1, Ppp2ca, Thop1, Txnrd1

Genes annotated directly: is active in, IBA | located in, TAS; ISO (8):
Dvl3 Mov10 Gsr Ppp3ca Prkar2a Gsk3b Raf1 Prkacb

Genes annotated directly: located in, ISS (8):
- Aox2 (aldehyde oxidase 2)
- Aox3 (aldehyde oxidase 3)
- Aox4 (aldehyde oxidase 4)
- Plaat1 (phospholipase A and acyltransferase 1)
- Ppia (peptidylprolyl isomerase A)
- Ppial4d (peptidylprolyl isomerase A (cyclophilin A)-like 4D)
- Ppt1 (palmitoyl-protein thioesterase 1)
- Rab11a (RAB11a, member RAS oncogene family)

Genes annotated directly: is active in, IBA | located in, TAS; IEA; ISO (4):
Dvl2, Git1, Hspa8, Irs2

Genes annotated directly: located in, ISS; IEA (4):
Bco1, Dnajc5, Mup4l1, Sult1e1

Genes annotated directly: is active in, ISO | located in, ISS; IEA; ISO (4):
Acaca, Alox5, Gk, Glul

Genes annotated directly: is active in, IBA | located in, TAS (5):
- Araf (A-Raf proto-oncogene, serine/threonine kinase)
- Gsk3a (glycogen synthase kinase 3 alpha)
- Irs1 (insulin receptor substrate 1)
- Ppp2r2d (protein phosphatase 2, regulatory subunit B, delta)
- Sh3gl3 (SH3 domain containing GRB2 like 3, endophilin A3)

Genes annotated directly: located in, TAS; IEA; ISO (12):
Calm1 Calm2 Calm3 Cdkn1b Fasn Fyn Myd88 Nfe2l2 Ppp1ca Ppp1cc Stxbp1 Ywhab

Shown not to apply (2):
- Rufy1 : located in, ISO
- Vamp1 (vesicle-associated membrane protein 1): located in, ISO

Complexes and other annotated entities (2):
- Vcp-Npl4-Ufd1 AAA ATPase complex: located in, IDA PMID:10811609
- Vcp-Nsfl1c AAA ATPase complex: located in, IDA PMID:9214505

Further genes annotated to more specific terms (290):
AABR07007121.1, AABR07013776.1, AABR07016623.1, AABR07026048.1, AABR07034641.1, AABR07049918.1, AABR07058937.1, AC118772.1, AC128901.1, Anks1b, Apod, Arl6ip5, Ascc2, Camk2d, Ccdc47, Cct3, Cct5, Cct6a, Cct6b, Cct7, Cct8l2, Ctbp2, Dag1, Dbn1, Dhx29,
Dhx33, Eno4, ENSRNOG00000064104, ENSRNOG00000064315, ENSRNOG00000066539, ENSRNOG00000067804, ENSRNOG00000069707, ENSRNOG00000070133, ENSRNOG00000070249, Erc1, Faul1, Fbxo45, Fus, Gnaq, Gucy1a1, Hba-a1, Hba-a2, Hba-a3, Hbb-b1, Hbb-b2, Hbb-bs, Hbb-bt, Hbbl1, Hbe1, Hbe2,
Hbg1, Hbq1b, Hbs1l, Hbz, Hnrnpa2b1, Hnrnpab, Isg15, Kif5a, Kif5c, Las1l, LOC100359613, LOC100361180, LOC100361259, LOC100362366, LOC100910017, LOC100910180, LOC100910714, LOC100911728, LOC100912027, LOC102548369, LOC102548890, LOC102550534, LOC102550734, LOC102553078, LOC102555453,
LOC103690796, LOC103693494, LOC108349436, LOC108350588, LOC108353425, LOC120093118, LOC120093238, LOC120093247, LOC120093557, LOC120095010, LOC120095270, LOC120095889, LOC120096991, LOC120097492, LOC120097744, LOC120098629, LOC120100542, LOC120100647, LOC120101650, LOC120103001, LOC134478821, LOC134478854, LOC134480154, LOC134483817, LOC134484088,
LOC134486107, LOC134486536, LOC134486984, LOC148000303, Lyrm4, Marcksl1, Mrpl23, Mrpl32, Mrpl33, Naip5, Naip6, Ncln, Ndufab1, Nlrp12, Nlrp14, Nlrp1b, Nlrp4, Nlrp4a, Nlrp4al1, Nlrp4b, Nlrp4f, Nlrp9, Nomo1, Pelo, Pias1,
Pias3, Plcb1, Pnkd, Ppfia2, Ppp3cc, Psmc6, Psmd14, Rab5if, Rbs10l2, Rims3, Ripk1, Rpl10-ps14, Rpl10al1, Rpl10al2, Rpl10l, Rpl11, Rpl12, Rpl12l2, Rpl13a, Rpl14l2, Rpl15, Rpl15l1, Rpl15l3, Rpl17-ps11, Rpl17l3,
Rpl17l5, Rpl18a, Rpl18al1, Rpl19l4, Rpl22, Rpl23a, Rpl23al1, Rpl23al2, Rpl23al4, Rpl23al6, Rpl23al7, Rpl23al8, Rpl23al9, Rpl24l1, Rpl26, Rpl27al2, Rpl27al7, Rpl27l1, Rpl27l2, Rpl27l7, Rpl30l1, Rpl30l3, Rpl31, Rpl31l12, Rpl31l15,
Rpl31l2, Rpl31l7, Rpl31l9, Rpl32, Rpl32l2, Rpl32l5, Rpl34l1, Rpl34l2, Rpl35, Rpl35a, Rpl35al5, Rpl35al6, Rpl35al7, Rpl35al8, Rpl35l1, Rpl35l2, Rpl37, Rpl37a, Rpl37l1, Rpl37l2, Rpl37l4, Rpl38l1, Rpl38l3, Rpl38l4, Rpl38l5,
Rpl39, Rpl39l1, Rpl39l2, Rpl39l3, Rpl39l4, Rpl3l, Rpl41, Rpl7a, Rpl7l1, Rpl8l1, Rplp0l1, Rplp2, Rplp2l2, Rplp2l3, Rps10, Rps10-ps22, Rps10l2, Rps10l6, Rps10l7, Rps11, Rps11l1, Rps12l10, Rps12l4, Rps12l5, Rps13,
Rps13l1, Rps15, Rps15a, Rps15al2, Rps15al4, Rps15al7, Rps16-ps7, Rps16l1, Rps17, Rps17l2, Rps19l3, Rps19l4, Rps2, Rps2-ps17, Rps2-ps42, Rps20l1, Rps20l2, Rps20l3, Rps20l4, Rps23-ps11, Rps23l1, Rps24-ps17, Rps24-ps18, Rps24-ps19, Rps24l3,
Rps24l7, Rps25-ps11, Rps25l2, Rps25l3, Rps26-ps12, Rps26-ps13, Rps26l4, Rps26l6, Rps27l3, Rps28-ps4, Rps28-ps5, Rps29-ps20, Rps29-ps21, Rps4x, Rps8-ps17, Rps8l1, Rps9, Rps9l1, Senp1, Senp5, Senp6, Senp7, Sgtb, Sncb, Sumo1,
Sumo2, Sumo3, Syt1, Tmco1, Tmem147, Trim40, Trim9, Uba52, Ubb, Ubbl1, Ubc, Ubcl1, Ube2i, Vamp2, Zcchc17
